SPTAN1 (Homo sapiens): relations recorded in curated interaction databases (part 2 of 2)

SPTAN1 interacts with MAPK9 (IntAct/BioGRID) [PMID 23602568]; MAPRE1 (IntAct/BioGRID) [PMID 22939629, 26496610, 35271311]; MAPRE3 (IntAct) [PMID 22275434]; MAPT (IntAct) [PMID 26269332, 26402096, 35063084]; MARCKS (IntAct/BioGRID) [PMID 28877994, 34079125]; MARCKSL1 (IntAct) [PMID 28877994]; MATR3 (IntAct) [PMID 28877994]; MBP (HPRD) [PMID 16049941]; MCAT (BioGRID) [PMID 22939629]; MCM3 (IntAct/BioGRID) [PMID 28877994, 35831314]; MCM5 (IntAct/BioGRID) [PMID 28877994, 35831314]; MDH1 (IntAct/HPRD) [PMID 16263121, 28877994]; MDH2 (IntAct) [PMID 28877994]; MED20 (IntAct/BioGRID) [PMID 25281560]; MED4 (IntAct/BioGRID) [PMID 25281560, 28877994]; METTL14 (IntAct/BioGRID) [PMID 29507755, 36597993]; MFGE8 (IntAct) [PMID 28877994]; MICAL3 (IntAct) [PMID 27528609]; MICALL1 (IntAct) [PMID 28877994]; MISP (IntAct) [PMID 28877994]; MLH1 (IntAct/BioGRID) [PMID 20706999, 26344197]; MOB4 (BioGRID) [PMID 35831314, 37536630]; MOCOS (IntAct) [PMID 28877994]; MON2 (IntAct/BioGRID) [PMID 30021884]; MOSPD2 (IntAct) [PMID 29858488].
SPTAN1 interacts with MOV10 (IntAct) [PMID 28877994]; MPRIP (IntAct) [PMID 28877994]; MSI2 (IntAct) [PMID 28877994]; MSN (BioGRID) [PMID 11441066]; MTHFD1 (HPRD) [PMID 16263121]; MTUS1 (IntAct) [PMID 28877994]; MTUS2 (IntAct) [PMID 28877994]; MTX1 (BioGRID) [PMID 31536960]; MVP (IntAct) [PMID 28877994]; MYB (IntAct) [PMID 18548008]; MYC (BioGRID) [PMID 29467282, 35013218]; MYG1 (HPRD) [PMID 16263121]; MYH7 (IntAct/BioGRID) [PMID 26496610]; MYH9 (IntAct/BioGRID/HPRD) [PMID 16263121, 22939629, 26496610, 28877994, 35831314]; MYL12B (IntAct) [PMID 28877994]; MYL6 (IntAct) [PMID 28877994]; MYO18A (IntAct/BioGRID) [PMID 26496610, 28877994]; MYO19 (IntAct/BioGRID) [PMID 26496610]; MYO1B (IntAct) [PMID 28877994]; MYO1C (IntAct/BioGRID) [PMID 26496610]; MYO1D (IntAct) [PMID 28877994]; MYO1E (BioGRID) [PMID 35831314]; MYO5C (IntAct/BioGRID) [PMID 26496610]; MYO6 (IntAct) [PMID 28877994]; MYOF (IntAct) [PMID 28877994].
SPTAN1 interacts with NACA (IntAct) [PMID 28877994]; NAGK (IntAct) [PMID 28877994]; NANS (HPRD) [PMID 16263121]; NAP1L1 (IntAct) [PMID 28877994]; NAPA (IntAct) [PMID 28877994]; NAPG (IntAct) [PMID 28877994]; NBR1 (BioGRID) [PMID 33545068]; NCAPD3 (BioGRID) [PMID 26344197]; NCBP1 (IntAct) [PMID 28877994]; NCL (IntAct/BioGRID) [PMID 28877994, 30021884]; NDE1 (IntAct) [PMID 28877994]; NDUFS2 (IntAct) [PMID 28877994]; NECAP1 (IntAct) [PMID 28877994]; NEDD8 (IntAct/BioGRID) [PMID 21145461]; NEFL (BioGRID/HPRD) [PMID 1902666, 3121319, 16049941]; NEK4 (IntAct/BioGRID) [PMID 25798074]; NENF (BioGRID) [PMID 22939629]; NFE2L2 (IntAct) [PMID 34591642]; NFKB1 (IntAct) [PMID 20195357]; NHERF2 (IntAct) [PMID 28877994]; NMI (BioGRID) [PMID 35831314]; NPM1 (IntAct) [PMID 28877994]; NRAS (BioGRID) [PMID 30442766]; NSA2 (IntAct/BioGRID) [PMID 30021884]; NSF (IntAct/HPRD) [PMID 16049941, 28877994].
SPTAN1 interacts with NSFL1C (BioGRID) [PMID 35552390]; NTRK1 (BioGRID) [PMID 25921289]; NUCB2 (BioGRID) [PMID 26344197]; NUCKS1 (BioGRID) [PMID 35831314]; NUDC (IntAct) [PMID 28877994]; NUDCD2 (BioGRID) [PMID 32665550]; NUFIP2 (IntAct) [PMID 28877994]; NUMA1 (HPRD) [PMID 16263121]; NUMB (IntAct) [PMID 28877994]; NUP188 (BioGRID) [PMID 22863883]; NUPR1 (BioGRID) [PMID 32780723]; NWD1 (IntAct) [PMID 28877994]; OAS1 (IntAct) [PMID 28877994]; OAT (IntAct) [PMID 28877994]; OCLN (IntAct/BioGRID) [PMID 28877994, 30021884, 34079125]; OCRL (IntAct) [PMID 25107275, 28877994]; OGT (IntAct) [PMID 28877994]; OLA1 (IntAct) [PMID 28877994]; OMD (IntAct/BioGRID) [PMID 30021884]; OSBPL8 (IntAct) [PMID 28877994]; P4HB (IntAct) [PMID 28877994]; PA2G4 (IntAct) [PMID 28877994]; PABPC1 (IntAct) [PMID 28877994]; PACSIN2 (IntAct) [PMID 28877994]; PAGE4 (BioGRID) [PMID 32698014].
SPTAN1 interacts with PAICS (IntAct) [PMID 28877994]; PAK4 (IntAct) [PMID 29100370]; PAK5 (IntAct/BioGRID) [PMID 32707033]; PALM (IntAct) [PMID 28877994]; PALM2AKAP2 (IntAct/BioGRID) [PMID 28877994, 35831314]; PALM3 (IntAct) [PMID 28877994]; PALS1 (IntAct) [PMID 28877994]; PAN2 (BioGRID) [PMID 23398456]; PATL1 (IntAct) [PMID 28877994]; PAWR (IntAct) [PMID 28877994]; PBXIP1 (IntAct) [PMID 28877994]; PCBP1 (IntAct) [PMID 28877994]; PCBP2 (IntAct) [PMID 28877994]; PCDH19 (IntAct/BioGRID) [PMID 30021884]; PCNA (IntAct) [PMID 28877994]; PCNT (IntAct) [PMID 35914814]; PCYT1A (IntAct) [PMID 28877994]; PDE4D (BIND/BioGRID) [PMID 10571082]; PDHA1 (IntAct) [PMID 28877994]; PDLIM1 (IntAct) [PMID 28877994]; PDLIM2 (IntAct) [PMID 28877994]; PDLIM7 (IntAct/BioGRID) [PMID 26496610]; PDP1 (IntAct/BioGRID) [PMID 27880917]; PFN1 (BioGRID) [PMID 34079125]; PGAM1 (HPRD) [PMID 16049941].
SPTAN1 interacts with PGD (IntAct) [PMID 28877994]; PGK1 (IntAct/HPRD) [PMID 16263121, 28877994]; PHB2 (IntAct) [PMID 28877994]; PHGDH (IntAct) [PMID 28877994]; PHLPP1 (BioGRID) [PMID 33397691]; PIAS1 (BioGRID) [PMID 34537242]; PICALM (IntAct) [PMID 28877994]; PIK3C2A (IntAct) [PMID 28877994]; PIK3CA (IntAct) [PMID 34591642]; PIM3 (IntAct/BioGRID) [PMID 32707033]; PIN4 (IntAct/BioGRID/HPRD) [PMID 16169070]; PINK1 (BioGRID) [PMID 31300519]; PKM (HPRD) [PMID 16263121]; PLBD1 (IntAct) [PMID 28877994]; PLEC (BioGRID/HPRD) [PMID 3027087, 11441066, 16944923]; PLEKHA4 (BioGRID) [PMID 31091453]; PLEKHA5 (IntAct/BioGRID) [PMID 20936779]; PLEKHA7 (IntAct) [PMID 28877994]; PLEKHG3 (IntAct) [PMID 28877994]; PLIN3 (IntAct) [PMID 28877994]; PLS1 (IntAct/BioGRID) [PMID 22863883, 28877994]; PLS3 (IntAct) [PMID 28877994]; PNN (IntAct) [PMID 28877994]; POC5 (IntAct) [PMID 35709258]; POLDIP2 (IntAct) [PMID 28877994].
SPTAN1 interacts with PON2 (IntAct) [PMID 28877994]; POT1 (BioGRID) [PMID 20811636]; POTEE (IntAct) [PMID 28877994]; PPA1 (IntAct) [PMID 28877994]; PPFIA1 (BioGRID) [PMID 22863883]; PPIA (HPRD) [PMID 16049941]; PPL (IntAct) [PMID 28877994]; PPM1A (IntAct/BioGRID) [PMID 30021884]; PPM1B (IntAct/BioGRID) [PMID 27880917]; PPME1 (IntAct) [PMID 28877994]; PPP1CA (IntAct) [PMID 28877994]; PPP1CB (IntAct/BioGRID) [PMID 26496610, 28877994]; PPP1R12A (IntAct) [PMID 28877994]; PPP1R9B (IntAct) [PMID 28877994]; PPP2CB (IntAct) [PMID 28877994]; PPP2R1A (IntAct) [PMID 28877994]; PPP4R1 (BioGRID) [PMID 22863883]; PPT1 (BioGRID) [PMID 26217791]; PPT2 (BioGRID) [PMID 22939629]; PRC1 (BioGRID) [PMID 31586073]; PRDM12 (HPRD) [PMID 11274145]; PRKACA (IntAct) [PMID 28877994]; PRKAG1 (IntAct) [PMID 28877994]; PRKCB (HPRD) [PMID 8163551]; PRKDC (HPRD) [PMID 16263121].
SPTAN1 interacts with PRKN (BioGRID) [PMID 35509820]; PRMT1 (IntAct/BioGRID) [PMID 28877994, 34728620, 35831314]; PRMT5 (IntAct) [PMID 28877994]; PROCR (IntAct) [PMID 28877994]; PRPSAP2 (IntAct) [PMID 28877994]; PRSS21 (HPRD) [PMID 15656790]; PRSS8 (IntAct) [PMID 28877994]; PSAT1 (HPRD) [PMID 16263121]; PSMB5 (HPRD) [PMID 16263121]; PSMB6 (BioGRID) [PMID 35831314]; PSMB7 (BioGRID) [PMID 35831314]; PSMC5 (IntAct) [PMID 28877994]; PSMC6 (IntAct) [PMID 28877994]; PSMD11 (IntAct) [PMID 28877994]; PSMD13 (IntAct) [PMID 28877994]; PSMD6 (IntAct) [PMID 28877994]; PSMD7 (IntAct) [PMID 28877994]; PSMG1 (IntAct) [PMID 35914814]; PTBP1 (IntAct/BioGRID) [PMID 22863883, 28877994]; PTEN (BioGRID) [PMID 26561776]; PTOV1 (IntAct/BioGRID/HPRD) [PMID 16169070]; PTP4A2 (IntAct/BioGRID) [PMID 27880917]; PURA (IntAct) [PMID 28877994]; PXDN (BioGRID) [PMID 26344197]; PXDNL (BioGRID) [PMID 26344197].
SPTAN1 interacts with QARS1 (IntAct) [PMID 28877994]; QPRT (IntAct) [PMID 28877994]; RAB11A (BioGRID) [PMID 34079125]; RAB35 (BioGRID) [PMID 34079125]; RAB4A (BioGRID) [PMID 34079125]; RAB5A (IntAct/BioGRID) [PMID 31980649, 34079125]; RABL2A (BioGRID) [PMID 22939629]; RAC1 (BioGRID) [PMID 31871319]; RAC2 (BioGRID) [PMID 31871319]; RAC3 (BioGRID) [PMID 31871319]; RAD18 (BioGRID) [PMID 27377895]; RAE1 (IntAct) [PMID 28877994]; RAF1 (IntAct/BioGRID) [PMID 36244648, 37045861]; RAI14 (IntAct) [PMID 28877994]; RALBP1 (IntAct) [PMID 28877994]; RALY (IntAct) [PMID 28877994]; RARS1 (IntAct) [PMID 28877994]; RBBP5 (IntAct) [PMID 28877994]; RBM39 (BioGRID) [PMID 28302793]; RBM4 (IntAct) [PMID 28877994]; RC3H2 (BioGRID) [PMID 30209976]; RCN1 (IntAct) [PMID 28877994]; RCOR1 (BioGRID) [PMID 35831314]; RDX (IntAct/BioGRID) [PMID 28877994, 34079125]; REPS1 (IntAct) [PMID 28877994].
SPTAN1 interacts with RFC4 (IntAct) [PMID 28877994]; RHOA (BioGRID) [PMID 31871319]; RHOB (BioGRID) [PMID 31871319, 34079125]; RHOD (BioGRID) [PMID 31871319]; RHOF (BioGRID) [PMID 31871319]; RHOG (BioGRID) [PMID 31871319]; RHOH (BioGRID) [PMID 31871319]; RHOJ (BioGRID) [PMID 31871319]; RHOQ (BioGRID) [PMID 31871319]; RHOU (BioGRID) [PMID 31871319]; RHOV (BioGRID) [PMID 31871319]; RIOK1 (BioGRID) [PMID 21081503]; RIPK3 (IntAct) [PMID 14743216]; RND1 (BioGRID) [PMID 31871319]; RND2 (BioGRID) [PMID 31871319]; RND3 (BioGRID) [PMID 31871319]; RNF138 (BioGRID) [PMID 27684187]; RNF38 (BioGRID) [PMID 35568845]; RNF6 (BioGRID) [PMID 27684187]; RNF7 (IntAct) [PMID 30021884]; RNF8 (BioGRID) [PMID 35831895]; RNH1 (IntAct) [PMID 28877994]; RP2 (IntAct) [PMID 28877994]; RPA1 (BioGRID) [PMID 24332808]; RPA2 (BioGRID) [PMID 24332808].
SPTAN1 interacts with RPA3 (BioGRID) [PMID 24332808]; RPL17 (IntAct/BioGRID) [PMID 30021884]; RPL4 (IntAct) [PMID 28877994]; RPL5 (IntAct/HPRD) [PMID 16263121, 28877994]; RPL6 (IntAct) [PMID 28877994]; RPL7 (HPRD) [PMID 16263121]; RPLP0 (IntAct/HPRD) [PMID 16263121, 28877994]; RPN1 (IntAct) [PMID 28877994]; RPN2 (BioGRID) [PMID 26344197, 36168628]; RPRD1B (IntAct) [PMID 28877994]; RPS24 (BioGRID) [PMID 22863883]; RPS3A (HPRD) [PMID 16263121]; RPS4X (HPRD) [PMID 16263121]; RPS6 (HPRD) [PMID 16263121]; RPSA (IntAct/HPRD) [PMID 16263121, 28877994]; RRBP1 (IntAct) [PMID 28877994]; RSPRY1 (IntAct) [PMID 28877994]; RTF2 (IntAct) [PMID 28877994]; SAFB (IntAct) [PMID 28877994]; SAP18 (BioGRID) [PMID 35831314]; SARS2 (BioGRID) [PMID 22939629]; SAV1 (IntAct/BioGRID) [PMID 24255178]; SCARB2 (IntAct/BioGRID) [PMID 30833792]; SDC4 (IntAct) [PMID 28877994]; SDCCAG8 (IntAct) [PMID 27224062].
SPTAN1 interacts with SEC13 (IntAct) [PMID 28877994]; SEC23A (IntAct) [PMID 28877994]; SEC23B (IntAct) [PMID 28877994]; SEC24C (IntAct) [PMID 28877994]; SEH1L (IntAct) [PMID 28877994]; SEMA7A (IntAct) [PMID 28877994]; SEPHS1 (IntAct) [PMID 28877994]; SEPTIN2 (IntAct) [PMID 28877994]; SEPTIN7 (IntAct) [PMID 28877994]; SERF2 (HPRD) [PMID 16263121]; SERPINB1 (IntAct) [PMID 28877994]; SERPINH1 (IntAct) [PMID 28877994]; SET (IntAct) [PMID 28877994]; SETD1A (IntAct) [PMID 28877994]; SF1 (IntAct) [PMID 28877994]; SF3B3 (BioGRID) [PMID 26344197]; SFN (IntAct/BioGRID) [PMID 35831314, 36931259]; SFPQ (IntAct) [PMID 28877994]; SFXN3 (BioGRID) [PMID 22939629]; SGF29 (IntAct) [PMID 28877994]; SGTA (IntAct) [PMID 28877994]; SH3GL1 (IntAct) [PMID 28877994]; SH3GL3 (IntAct/BioGRID) [PMID 30021884]; SH3KBP1 (IntAct) [PMID 28877994]; SHANK1 (BioGRID/HPRD) [PMID 11509555].
SPTAN1 interacts with SHANK3 (BioGRID) [PMID 11509555]; SHC1 (BioGRID) [PMID 19380743]; SHISA9 (IntAct/BioGRID) [PMID 30021884]; SHKBP1 (IntAct) [PMID 28877994]; SIPA1L3 (IntAct) [PMID 28877994]; SIRT7 (BioGRID) [PMID 22586326]; SLBP (IntAct) [PMID 28877994]; SLC2A1 (IntAct) [PMID 28877994]; SLC2A3 (IntAct) [PMID 28877994]; SLC3A2 (IntAct) [PMID 28877994]; SLC5A11 (IntAct/BioGRID) [PMID 30021884]; SLC8A1 (HPRD) [PMID 14593108]; SLC9A2 (IntAct/BioGRID/HPRD) [PMID 10579058, 30021884]; SLFN11 (BioGRID) [PMID 33536335, 33863777]; SMARCB1 (BioGRID) [PMID 35831314]; SMARCC1 (BioGRID) [PMID 35831314]; SMARCC2 (BioGRID) [PMID 35831314]; SMC4 (IntAct/BioGRID) [PMID 30021884]; SMCHD1 (BioGRID) [PMID 24981860]; SMN1 (IntAct) [PMID 28877994]; SMN2 (IntAct) [PMID 28877994]; SMPDL3B (IntAct) [PMID 28877994]; SMTN (IntAct) [PMID 28877994]; SMURF1 (BioGRID) [PMID 23184937]; SNAI1 (BioGRID) [PMID 29331416].
SPTAN1 interacts with SNRNP70 (IntAct/BioGRID) [PMID 28877994, 29802200]; SNW1 (IntAct/BioGRID) [PMID 20467437, 28877994]; SNX9 (IntAct) [PMID 28877994]; SORBS1 (IntAct) [PMID 28877994]; SORBS2 (IntAct) [PMID 28877994]; SORBS3 (IntAct) [PMID 28877994]; SORD (IntAct) [PMID 28877994]; SOS1 (IntAct/BioGRID) [PMID 20936779]; SPDL1 (BioGRID) [PMID 30258100]; SPECC1 (IntAct) [PMID 28877994]; SPECC1L (IntAct) [PMID 28877994]; SPG11 (IntAct); SPINT1 (IntAct) [PMID 28877994]; SPTB (IntAct/BioGRID/HPRD) [PMID 9890967, 12820899, 14593108, 17607528]; SPTBN1 (IntAct/BioGRID/HPRD) [PMID 11274145, 12820899, 17088250, 17607528, 22939629, 26344197 and 3 more]; SPTBN2 (BioGRID) [PMID 17607528, 22939629]; SPTBN4 (BioGRID) [PMID 17607528]; SPTBN5 (BioGRID) [PMID 26344197]; SQSTM1 (IntAct) [PMID 28877994]; SRC (IntAct/HPRD) [PMID 11971983, 28877994]; SRRM2 (IntAct) [PMID 28877994]; SRRT (IntAct) [PMID 28877994]; SSB (IntAct) [PMID 28877994]; SSR1 (IntAct) [PMID 28877994]; STARD10 (IntAct) [PMID 28877994].
SPTAN1 interacts with STAT1 (IntAct/BioGRID) [PMID 20936779, 26966684]; STAU1 (BioGRID) [PMID 23125841, 30948266, 36232890]; STIP1 (BioGRID) [PMID 33239621]; STK4 (IntAct) [PMID 23386615]; STOML2 (IntAct) [PMID 28877994]; STON2 (IntAct) [PMID 28877994]; STRAP (IntAct) [PMID 28877994]; STRIP1 (BioGRID) [PMID 22939629]; STUB1 (IntAct) [PMID 28877994]; STX3 (IntAct) [PMID 28877994]; STX4 (BioGRID) [PMID 34079125]; STX6 (BioGRID) [PMID 34079125]; STX7 (BioGRID) [PMID 34079125]; STXBP1 (HPRD) [PMID 16049941]; STYXL1 (IntAct/BioGRID) [PMID 27880917]; SUGP1 (IntAct) [PMID 28877994]; SUGT1 (IntAct) [PMID 28877994]; SUMO2 (BioGRID) [PMID 32786267]; SVIL (BioGRID) [PMID 12202484]; SYN1 (HPRD) [PMID 1905928]; SYNCRIP (IntAct) [PMID 28877994]; SYNJ1 (IntAct) [PMID 28877994]; SYNPO (IntAct/BioGRID) [PMID 26496610, 28877994]; TAB2 (IntAct) [PMID 14743216]; TAF1 (BioGRID) [PMID 17607528].
SPTAN1 interacts with TAF10 (BioGRID) [PMID 17643375]; TAGLN (IntAct) [PMID 32774160]; TALDO1 (IntAct) [PMID 28877994]; TAMM41 (IntAct/BioGRID) [PMID 30021884]; TANC1 (HPRD) [PMID 15673434]; TARDBP (IntAct) [PMID 28877994]; TBC1D2 (IntAct) [PMID 28877994]; TBC1D4 (IntAct) [PMID 28877994]; TBCK (IntAct/BioGRID) [PMID 32707033]; TBL1XR1 (IntAct/BioGRID) [PMID 28877994, 35831314]; TBL2 (IntAct) [PMID 28877994]; TCEA1 (IntAct) [PMID 28877994]; TCOF1 (IntAct) [PMID 28877994]; TCP1 (HPRD) [PMID 16263121]; TERF1 (BioGRID) [PMID 20811636]; TES (BIND/BioGRID/HPRD) [PMID 15656790, 28378594]; TFCP2 (BioGRID) [PMID 31501420]; TFG (IntAct) [PMID 28877994]; TFRC (IntAct/BioGRID) [PMID 28877994, 34709727]; TGFBR2 (BioGRID) [PMID 28443643]; THG1L (IntAct) [PMID 28877994]; THOC6 (IntAct) [PMID 28877994]; TIMM50 (IntAct) [PMID 28877994]; TIPARP (BioGRID) [PMID 35439318]; TJP1 (IntAct/BioGRID/HPRD) [PMID 16944923, 28877994].
SPTAN1 interacts with TJP2 (IntAct) [PMID 28877994]; TJP3 (IntAct) [PMID 28877994]; TMEM43 (IntAct) [PMID 28877994]; TMOD1 (IntAct/BioGRID) [PMID 28877994, 34079125]; TMOD3 (IntAct) [PMID 28877994]; TMPO (IntAct/BioGRID) [PMID 28877994, 28902428]; TNIP2 (BioGRID) [PMID 27609421]; TNKS1BP1 (IntAct) [PMID 28877994]; TNRC6A (IntAct) [PMID 28877994]; TNRC6B (IntAct) [PMID 28877994]; TOM1 (IntAct) [PMID 28877994]; TOMM22 (BioGRID) [PMID 31536960]; TOMM40 (IntAct) [PMID 28877994]; TOP3B (BioGRID) [PMID 34709727]; TPM1 (IntAct) [PMID 28877994]; TPM3 (HPRD) [PMID 16263121]; TRIM24 (BioGRID) [PMID 35803934]; TRIM25 (BioGRID) [PMID 29117863]; TRIM28 (IntAct/BioGRID) [PMID 28877994, 35831314]; TRIM37 (BioGRID) [PMID 33194618]; TRIM67 (BioGRID) [PMID 36215168]; TRIOBP (IntAct) [PMID 28877994]; TRIP11 (IntAct/BioGRID) [PMID 30021884]; TSSC4 (IntAct/BioGRID/HPRD) [PMID 16169070]; TTC3 (IntAct) [PMID 35914814].
SPTAN1 interacts with TTC41P (IntAct) [PMID 30021884]; TUBA1B (IntAct) [PMID 28877994]; TUBA1C (HPRD) [PMID 16944923]; TUBB (HPRD) [PMID 16049941, 16944923]; TUBB4A (HPRD) [PMID 16944923]; TUBG1 (BioGRID) [PMID 31062342]; TUFM (IntAct) [PMID 28877994]; TWF1 (IntAct) [PMID 28877994]; TWF2 (IntAct) [PMID 28877994]; TXN (IntAct) [PMID 34237247]; TXNRD1 (BioGRID) [PMID 35831314]; U2AF2 (BioGRID) [PMID 26641092]; UACA (IntAct) [PMID 28877994]; UBA1 (HPRD) [PMID 16263121]; UBASH3B (BioGRID) [PMID 19380743]; UBB (IntAct) [PMID 28877994]; UBE2M (BioGRID) [PMID 28581483]; UBL4A (BioGRID) [PMID 23246001]; UBQLN1 (BioGRID) [PMID 33277362]; UBR5 (BioGRID) [PMID 33777788]; UBXN1 (IntAct) [PMID 28877994]; UCHL1 (HPRD) [PMID 16049941]; UFL1 (BioGRID) [PMID 32807901]; UNC45A (IntAct) [PMID 28877994]; UNG (HPRD) [PMID 16049941].
SPTAN1 interacts with USP10 (BioGRID) [PMID 32382008]; USP14 (BioGRID) [PMID 30425250]; USP5 (IntAct) [PMID 28877994]; USP7 (IntAct/BioGRID) [PMID 28877994, 35831314]; VCL (IntAct/BioGRID) [PMID 26496610, 28877994]; VCP (IntAct/BioGRID) [PMID 23443559, 28877994]; VDAC1 (BioGRID) [PMID 31536960]; VIL1 (IntAct) [PMID 28877994]; VIM (BioGRID/HPRD) [PMID 11441066, 16944923]; VIRMA (BioGRID) [PMID 29507755]; VPS26A (IntAct) [PMID 28877994]; VPS37B (IntAct) [PMID 28877994]; VTA1 (IntAct) [PMID 28877994]; WASHC2A (IntAct/BioGRID) [PMID 30021884]; WDR1 (IntAct) [PMID 28877994]; WDR18 (IntAct) [PMID 28877994]; WDR5 (IntAct/BioGRID) [PMID 28877994, 33022573]; WDR76 (BioGRID) [PMID 27248496, 31353912]; WDR77 (IntAct/BioGRID) [PMID 28877994, 28977470]; WDR82 (IntAct) [PMID 28877994]; XPO1 (HPRD) [PMID 16263121]; XRCC1 (IntAct) [PMID 28877994]; XRCC5 (IntAct) [PMID 28877994]; XRCC6 (IntAct) [PMID 28877994]; XRN1 (IntAct) [PMID 28877994].
SPTAN1 interacts with XRN2 (IntAct) [PMID 28877994]; YAP1 (IntAct/BioGRID) [PMID 27684187, 28877994, 31501420]; YBX1 (IntAct) [PMID 28877994]; YES1 (IntAct) [PMID 28877994]; YWHAB (IntAct) [PMID 20598904]; YWHAE (IntAct) [PMID 28877994]; YWHAG (IntAct/BioGRID) [PMID 36931259]; YWHAH (IntAct/BioGRID) [PMID 36931259]; YWHAZ (IntAct/BioGRID/HPRD) [PMID 15161933, 16049941, 35831314]; ZBED1 (IntAct) [PMID 28877994]; ZBTB1 (BioGRID) [PMID 24657165]; ZBTB18 (IntAct) [PMID 35800763]; ZCCHC3 (IntAct) [PMID 28877994]; ZFPL1 (BioGRID) [PMID 34079125]; ZFYVE16 (IntAct/BioGRID) [PMID 30021884]; ZNF197 (IntAct/BioGRID) [PMID 30021884]; ZNF333 (BioGRID) [PMID 17607528]; ZNF585A (BioGRID) [PMID 26496610]; ZNF598 (BioGRID) [PMID 28685749]; ZNF703 (IntAct) [PMID 28877994]; ZRANB1 (BioGRID) [PMID 35944360]; ZSCAN26 (IntAct/BioGRID) [PMID 26496610].
SPTAN1 is in a complex with ACTB (CORUM) [PMID 17620012]; BANF2 (CORUM) [PMID 17620012]; CHD4 (CORUM) [PMID 17620012]; CNN3 (CORUM) [PMID 17620012]; DPY30 (CORUM) [PMID 17620012]; EMD (CORUM) [PMID 17620012]; H3C1 (CORUM) [PMID 17620012]; H3C10 (CORUM) [PMID 17620012]; H3C11 (CORUM) [PMID 17620012]; H3C12 (CORUM) [PMID 17620012]; H3C2 (CORUM) [PMID 17620012]; H3C3 (CORUM) [PMID 17620012]; H3C4 (CORUM) [PMID 17620012]; H3C6 (CORUM) [PMID 17620012]; H3C7 (CORUM) [PMID 17620012]; H3C8 (CORUM) [PMID 17620012]; HDAC1 (CORUM) [PMID 17620012]; HDAC3 (CORUM) [PMID 17620012]; LMNA (CORUM) [PMID 17620012]; LMNB1 (CORUM) [PMID 17620012]; LMO7 (CORUM) [PMID 17620012]; MED4 (CORUM) [PMID 17620012]; MYH9 (CORUM) [PMID 17620012]; MYO1E (CORUM) [PMID 17620012]; NMI (CORUM) [PMID 17620012].
SPTAN1 is in a complex with RBL1 (CORUM) [PMID 17620012]; RBL2 (CORUM) [PMID 17620012]; RCOR1 (CORUM) [PMID 17620012]; SAP18 (CORUM) [PMID 17620012]; SIKE1 (CORUM) [PMID 17620012]; SMARCB1 (CORUM) [PMID 17620012]; SMARCC1 (CORUM) [PMID 17620012]; SMARCC2 (CORUM) [PMID 17620012]; TBL1XR1 (CORUM) [PMID 17620012]; TBL1Y (CORUM) [PMID 17620012]; TRIM28 (CORUM) [PMID 17620012].